sebaceous gland hypertrophy
Mus musculus, Mouse Genome Informatics, Mammalian Phenotype annotations of single-gene genotypes

increase in the bulk size of the sebum secreting glands of the hair shaft due to cell enlargement

Identifier: MP:0009793
Parent terms: is a enlarged sebaceous gland

Genes whose perturbation gives this phenotype (3):
- seb (seborrheic dermatitis): seb/seb PMID:2961926
- Acer1 (alkaline ceramidase 1): Acer1<tm1(KOMP)Vlcg>/Acer1<tm1(KOMP)Vlcg> PMID:29056331
- Mpzl3 (myelin protein zero-like 3): Mpzl3<rc>/Mpzl3<rc> PMID:15482472; Mpzl3<tm1(KOMP)Mbp>/Mpzl3<tm1(KOMP)Mbp> PMID:24531688; Mpzl3<rc>/Mpzl3<tm1(KOMP)Mbp> PMID:24531688
